Organism: Homo sapiens
Source: MSigDB 2026.2.Hs, GO biological process

Members (57):
- MACROH2A1 (macroH2A.1 histone)
- MMP2 (matrix metallopeptidase 2)
- SOX17 (SRY-box transcription factor 17)
- ITGA5 (integrin subunit alpha 5)
- ZFP36L1 (ZFP36 like 1 zinc finger CCCH-type)
- NODAL (nodal growth differentiation factor)
- COL4A2 (collagen type IV alpha 2 chain)
- ITGA4 (integrin subunit alpha 4)
- COL11A1 (collagen type XI alpha 1 chain)
- COL5A2 (collagen type V alpha 2 chain)
- DUSP2 (dual specificity phosphatase 2)
- EOMES (eomesodermin)
- LEO1 (LEO1 component of Paf1/RNA polymerase II complex)
- DUSP1 (dual specificity phosphatase 1)
- MMP9 (matrix metallopeptidase 9)
- COL12A1 (collagen type XII alpha 1 chain)
- MMP15 (matrix metallopeptidase 15)
- LHX1 (LIM homeobox 1)
- COL7A1 (collagen type VII alpha 1 chain)
- GSC-DT (GSC divergent transcript)
- ITGAV (integrin subunit alpha V)
- DUSP5 (dual specificity phosphatase 5)
- LAMB3 (laminin subunit beta 3)
- TBX20 (T-box transcription factor 20)
- MIXL1 (Mix paired-like homeobox)
- MESP1 (mesoderm posterior bHLH transcription factor 1)
- DKK1 (dickkopf Wnt signaling pathway inhibitor 1)
- ITGA7 (integrin subunit alpha 7)
- MMP8 (matrix metallopeptidase 8)
- MMP14 (matrix metallopeptidase 14)
- LAMC1 (laminin subunit gamma 1)
- VTN (vitronectin)
- ITGB5 (integrin subunit beta 5)
- PAF1 (PAF1 component of Paf1/RNA polymerase II complex)
- GATA4 (GATA binding protein 4)
- BRD3 (bromodomain containing 3)
- KIF16B (kinesin family member 16B)
- DUSP4 (dual specificity phosphatase 4)
- POU5F1 (POU class 5 homeobox 1)
- RTF1 (RTF1 homolog, Paf1/RNA polymerase II complex component)
- LAMB1 (laminin subunit beta 1)
- FN1 (fibronectin 1)
- INHBA (inhibin subunit beta A)
- COL6A1 (collagen type VI alpha 1 chain)
- SOX7 (SRY-box transcription factor 7)
- NANOG (Nanog homeobox)
- HOXC11 (homeobox C11)
- COL5A1 (collagen type V alpha 1 chain)
- COL8A1 (collagen type VIII alpha 1 chain)
- APELA (apelin receptor early endogenous ligand)
- CTR9 (CTR9 component of Paf1/RNA polymerase II complex)
- SOX2 (SRY-box transcription factor 2)
- SETD2 (SET domain containing 2, histone lysine methyltransferase)
- CDC73 (cell division cycle 73)
- ITGB2 (integrin subunit beta 2)
- HMGA2 (high mobility group AT-hook 2)
- LAMA3 (laminin subunit alpha 3)

Set: GOBP_ENDODERM_DEVELOPMENT
endoderm development
Exact source: GO:0007492
